Organism: Homo sapiens
Source: miEAA, GO Annotations indirect mature

microRNAs (216):
hsa-miR-103a-3p hsa-miR-106a-5p hsa-miR-106b-5p hsa-miR-107 hsa-miR-10a-5p hsa-miR-10b-5p hsa-miR-1179 hsa-miR-1182 hsa-miR-1185-5p hsa-miR-1200 hsa-miR-122-5p hsa-miR-1224-5p hsa-miR-1225-3p hsa-miR-1227-3p hsa-miR-1249-5p hsa-miR-1255a hsa-miR-1255b-5p hsa-miR-1262 hsa-miR-1286 hsa-miR-129-5p hsa-miR-1291 hsa-miR-1296-5p hsa-miR-132-3p hsa-miR-1321 hsa-miR-140-3p
hsa-miR-143-3p hsa-miR-148a-3p hsa-miR-148b-3p hsa-miR-149-5p hsa-miR-150-5p hsa-miR-1538 hsa-miR-1587 hsa-miR-15a-5p hsa-miR-15b-5p hsa-miR-16-5p hsa-miR-183-5p hsa-miR-1914-5p hsa-miR-195-5p hsa-miR-203a-3p hsa-miR-208a-5p hsa-miR-208b-5p hsa-miR-214-5p hsa-miR-22-3p hsa-miR-223-3p hsa-miR-224-3p hsa-miR-24-3p hsa-miR-26b-5p hsa-miR-2909 hsa-miR-29a-3p hsa-miR-29b-3p
hsa-miR-29c-3p hsa-miR-3064-5p hsa-miR-3121-5p hsa-miR-3135b hsa-miR-3149 hsa-miR-3153 hsa-miR-3154 hsa-miR-3184-3p hsa-miR-320a-3p hsa-miR-324-3p hsa-miR-335-5p hsa-miR-34a-5p hsa-miR-3605-5p hsa-miR-3620-5p hsa-miR-3649 hsa-miR-3650 hsa-miR-3652 hsa-miR-365a-3p hsa-miR-365b-3p hsa-miR-3662 hsa-miR-3665 hsa-miR-3674 hsa-miR-3679-5p hsa-miR-3907 hsa-miR-3915
hsa-miR-3943 hsa-miR-424-5p hsa-miR-4251 hsa-miR-4267 hsa-miR-4268 hsa-miR-4310 hsa-miR-4321 hsa-miR-4323 hsa-miR-4324 hsa-miR-4329 hsa-miR-4430 hsa-miR-4434 hsa-miR-4436a hsa-miR-4448 hsa-miR-4464 hsa-miR-4492 hsa-miR-4498 hsa-miR-4499 hsa-miR-4505 hsa-miR-4510 hsa-miR-4516 hsa-miR-4524a-5p hsa-miR-4524b-5p hsa-miR-4531 hsa-miR-4638-5p
hsa-miR-4641 hsa-miR-4654 hsa-miR-4656 hsa-miR-4662a-5p hsa-miR-4675 hsa-miR-4689 hsa-miR-4701-5p hsa-miR-4708-5p hsa-miR-4709-3p hsa-miR-4715-3p hsa-miR-4739 hsa-miR-4741 hsa-miR-4745-3p hsa-miR-4747-3p hsa-miR-4748 hsa-miR-4756-5p hsa-miR-4769-5p hsa-miR-4770 hsa-miR-4781-5p hsa-miR-484 hsa-miR-490-5p hsa-miR-497-5p hsa-miR-498-5p hsa-miR-5000-3p hsa-miR-5001-5p
hsa-miR-5008-3p hsa-miR-5009-3p hsa-miR-500a-5p hsa-miR-500b-3p hsa-miR-503-5p hsa-miR-504-3p hsa-miR-5087 hsa-miR-5089-5p hsa-miR-510-3p hsa-miR-511-3p hsa-miR-5187-5p hsa-miR-5193 hsa-miR-522-3p hsa-miR-526b-5p hsa-miR-539-5p hsa-miR-544b hsa-miR-548ac hsa-miR-548as-3p hsa-miR-548bb-3p hsa-miR-548d-3p hsa-miR-548h-3p hsa-miR-548m hsa-miR-548z hsa-miR-5584-5p hsa-miR-5586-5p
hsa-miR-5587-3p hsa-miR-562 hsa-miR-5681a hsa-miR-5703 hsa-miR-574-5p hsa-miR-576-3p hsa-miR-5787 hsa-miR-606 hsa-miR-6077 hsa-miR-6088 hsa-miR-6127 hsa-miR-6129 hsa-miR-6130 hsa-miR-6133 hsa-miR-619-5p hsa-miR-646 hsa-miR-6504-5p hsa-miR-6506-5p hsa-miR-6514-3p hsa-miR-6514-5p hsa-miR-6515-5p hsa-miR-657 hsa-miR-660-3p hsa-miR-6728-5p hsa-miR-6733-5p
hsa-miR-6737-3p hsa-miR-6739-5p hsa-miR-6760-5p hsa-miR-6761-5p hsa-miR-6769a-3p hsa-miR-6771-3p hsa-miR-6772-3p hsa-miR-6782-5p hsa-miR-6791-3p hsa-miR-6797-5p hsa-miR-6807-5p hsa-miR-6811-3p hsa-miR-6821-5p hsa-miR-6829-3p hsa-miR-6829-5p hsa-miR-6835-3p hsa-miR-6838-5p hsa-miR-6842-3p hsa-miR-6847-3p hsa-miR-6853-5p hsa-miR-6857-3p hsa-miR-6858-5p hsa-miR-6867-5p hsa-miR-6870-3p hsa-miR-6873-5p
hsa-miR-6880-5p hsa-miR-6881-3p hsa-miR-6882-3p hsa-miR-7106-5p hsa-miR-7157-3p hsa-miR-7157-5p hsa-miR-7515 hsa-miR-762 hsa-miR-766-5p hsa-miR-873-3p hsa-miR-877-3p hsa-miR-892c-5p hsa-miR-92a-1-5p hsa-miR-92a-3p hsa-miR-93-5p hsa-miR-98-5p

microRNA set: dehydroascorbic acid transport (GO:0070837)
